Gene set: Kearns Sayre syndrome
Species: Homo sapiens
Database: Enrichr library Rare Diseases AutoRIF ARCHS4 Predictions
Set type: genes associated with a disease
Resource: https://amp.pharm.mssm.edu/geneshot/

Genes (200):
PBX2, PPP3R1, LAMP1, PICALM, NELFB, TMEM259, INF2, SYNPO, PTPN11, SUPT6H, GAA, GNB2, CENPB, FOXO4, ARHGEF2, MYBBP1A, EHBP1L1, SENP3, ZNF592, PRKACA, ACO2, DLST, HTT, ERF, RALGDS,
XAB2, ACIN1, PLXND1, EIF3B, IGF2R, SZRD1, CMTR1, ZBTB47, KDM5C, SCAF1, CHERP, SLC12A4, ESRRA, CLCN7, HHATL, BLTP2, DCAF15, TLN1, CARM1, ARHGEF11, BAG6, EIF4G1, ATP2A2, CLASRP, AGPAT3,
NPLOC4, SBF1, POM121, FYCO1, PRPF19, ATXN7L3, PNPLA6, TOM1, PPP6R1, OBSCN, CLUH, PACSIN2, NACC1, SRCAP, SDF4, MAPKAPK2, UBR4, UBTF, TAF15, TJP2, TRAPPC10, CCAR2, HNRNPUL1, ZNF710, MPRIP,
MEF2D, SRRM2, HNRNPL, U2AF2, ATXN2L, MID1IP1, PDE4DIP, GLYR1, OGFR, STRN, NFE2L1, SNRNP70, ANKRD52, CTDNEP1, RPTOR, NOP9, USF2, AKT1, FBXL19, DNM2, GAK, DCAF8, MYO18A, PDXK, RXRA,
PTPN23, FLII, MINK1, INPPL1, MAP4, KLF16, DHX37, PPP6R2, KLF9, SART1, OGDH, BTBD1, WNK1, SMG5, RHOQ, CDC34, ANXA11, WDR81, PABPC4, PLEKHM2, CPSF7, TMEM63B, ZNF865, MYO9B, ILRUN,
YBX3, PPP1R12C, RAB35, PTPA, LONP1, AKT1S1, CIC, GLUD1, PPP1R9B, FURIN, RAPGEF1, ZC3H7B, SLC4A2, MAFK, HSPB8, SNTA1, GCN1, TAOK2, FAM168B, CLPTM1, LDHD, MOGS, NACC2, CHMP4B, TFE3,
REXO1, COQ8A, ZDHHC5, TBC1D9B, GRINA, SH3BP5L, DVL1, PRPF8, ANAPC2, CAMTA2, ARL8A, ABL1, KIF1C, PGM1, ARAP1, MGAT1, UPF1, NUCB1, SLC41A1, HIRA, SKI, CDC42BPB, TMEM127, STRN4, DENND5A,
NCOR2, WDTC1, BSG, STK40, ITPK1, MAFG, TRIP10, SIRPA, NEURL4, TPCN1, MFN2, USP19, PHRF1, PRRC2A, ADIPOR2, ISY1-RAB43, PACSIN3, ATN1, KHSRP, DHX38, INTS1, GATAD2A, COBL, FHOD1, APH1A
